Organism: Rattus norvegicus
Source: Gene Ontology annotations
Aspect: biological process
Evidence codes: IEA electronic annotation; IMP mutant phenotype; ISO sequence orthology

Genes annotated directly (3):
- Ptgdr2 (prostaglandin D2 receptor 2): involved in, IMP PMID:12975488
- Madcam1 (mucosal vascular addressin cell adhesion molecule 1): involved in, IEA
- Jam2 (junctional adhesion molecule 2): involved in, IEA; ISO

Further genes annotated to more specific terms (43):
- Abl1 (ABL proto-oncogene 1, non-receptor tyrosine kinase)
- Abl2 (ABL proto-oncogene 2, non-receptor tyrosine kinase)
- Adam10 (ADAM metallopeptidase domain 10)
- Adam17 (ADAM metallopeptidase domain 17)
- Adam8 (ADAM metallopeptidase domain 8)
- Aif1 (allograft inflammatory factor 1)
- App (amyloid beta precursor protein)
- Ascl2 (achaete-scute family bHLH transcription factor 2)
- Ccl20 (C-C motif chemokine ligand 20)
- Ccl21 (C-C motif chemokine ligand 21)
- Ccl27 (C-C motif chemokine ligand 27)
- Ccl3 (C-C motif chemokine ligand 3)
- Ccl4 (C-C motif chemokine ligand 4)
- Ccl5 (C-C motif chemokine ligand 5)
- Ccl7 (C-C motif chemokine ligand 7)
- Ccr2 (C-C motif chemokine receptor 2)
- Cd99l2 (CD99 molecule-like 2)
- Cxcl10 (C-X-C motif chemokine ligand 10)
- Cxcl12 (C-X-C motif chemokine ligand 12)
- Cxcl13 (C-X-C motif chemokine ligand 13)
- Cxcl14 (C-X-C motif chemokine ligand 14)
- Dock8 (dedicator of cytokinesis 8)
- Fadd (Fas associated via death domain)
- Il4 (interleukin 4)
- Itga4 (integrin subunit alpha 4)
- Itgb3 (integrin subunit beta 3)
- Lgals5 (galectin 5)
- Med23 (mediator complex subunit 23)
- Nedd9 (neural precursor cell expressed, developmentally down-regulated 9)
- Oxsr1 (oxidative stress responsive kinase 1)
- P4hb (prolyl 4-hydroxylase subunit beta)
- Ptk2b (protein tyrosine kinase 2 beta)
- Pycard (PYD and CARD domain containing)
- Rhoa (ras homolog family member A)
- Selenok (selenoprotein K)
- Spn (sialophorin)
- Stk39 (serine threonine kinase 39)
- Tmem102 (transmembrane protein 102)
- Tnfrsf14 (TNF receptor superfamily member 14)
- Tnfsf14 (TNF superfamily member 14)
- Wnk1 (WNK lysine deficient protein kinase 1)
- Wnt5a (Wnt family member 5A)
- Xcl1 (X-C motif chemokine ligand 1)

GO term: positive regulation of lymphocyte migration
Any process that activates or increases the frequency, rate or extent of lymphocyte migration.
Identifier: GO:2000403
Parent terms: is a positive regulation of mononuclear cell migration; is a regulation of lymphocyte migration
Regulates: positively regulates lymphocyte migration
Child terms with annotated genes: positive regulation of lymphocyte chemotaxis (21); positive regulation of T cell migration (36)
